microRNA set: condensed nuclear chromosome (GO:0000794)
Species: Homo sapiens
Database: miEAA, GO Annotations indirect mature

microRNAs (590):
hsa-miR-6813-3p, hsa-miR-379-3p, hsa-miR-204-3p, hsa-miR-3692-3p, hsa-miR-615-3p, hsa-miR-421, hsa-miR-766-3p, hsa-miR-4712-5p, hsa-miR-5690, hsa-miR-411-3p, hsa-miR-6506-5p, hsa-miR-3135b, hsa-miR-1224-3p, hsa-miR-4472, hsa-miR-4733-3p, hsa-miR-744-3p, hsa-miR-4531, hsa-miR-3157-5p, hsa-miR-5584-5p, hsa-miR-505-3p, hsa-miR-6842-3p, hsa-miR-1207-5p, hsa-miR-3156-5p, hsa-miR-202-5p, hsa-miR-2110,
hsa-miR-6129, hsa-miR-4797-5p, hsa-miR-891a-3p, hsa-miR-1247-3p, hsa-miR-374a-3p, hsa-miR-6769a-3p, hsa-miR-144-3p, hsa-miR-619-5p, hsa-miR-4518, hsa-miR-7113-5p, hsa-miR-4261, hsa-miR-6741-3p, hsa-miR-4273, hsa-miR-3671, hsa-miR-4664-5p, hsa-miR-4742-3p, hsa-miR-6840-3p, hsa-miR-6807-5p, hsa-miR-192-5p, hsa-miR-4278, hsa-miR-342-5p, hsa-miR-4267, hsa-miR-4534, hsa-miR-3681-3p, hsa-miR-498-5p,
hsa-miR-155-5p, hsa-miR-423-3p, hsa-miR-194-3p, hsa-miR-4798-5p, hsa-miR-5006-3p, hsa-miR-3614-5p, hsa-miR-4755-5p, hsa-miR-371a-3p, hsa-miR-5093, hsa-miR-450b-3p, hsa-miR-5685, hsa-miR-449b-3p, hsa-miR-497-5p, hsa-miR-6845-3p, hsa-miR-4502, hsa-miR-6722-3p, hsa-miR-6732-5p, hsa-miR-6771-5p, hsa-miR-7151-3p, hsa-miR-1-3p, hsa-miR-4525, hsa-miR-362-3p, hsa-miR-646, hsa-miR-6779-5p, hsa-miR-1271-3p,
hsa-miR-33b-3p, hsa-miR-451b, hsa-miR-217-5p, hsa-miR-26a-5p, hsa-let-7a-5p, hsa-miR-4314, hsa-miR-6797-3p, hsa-miR-4477a, hsa-miR-490-3p, hsa-miR-504-3p, hsa-miR-744-5p, hsa-miR-609, hsa-miR-3938, hsa-miR-575, hsa-miR-3685, hsa-miR-371b-3p, hsa-miR-665, hsa-miR-4753-3p, hsa-miR-548ac, hsa-miR-30a-5p, hsa-miR-2355-5p, hsa-miR-96-5p, hsa-miR-3121-5p, hsa-miR-6782-5p, hsa-miR-548bb-3p,
hsa-miR-6757-5p, hsa-miR-6746-5p, hsa-miR-519e-3p, hsa-miR-3164, hsa-miR-4516, hsa-miR-197-3p, hsa-miR-7702, hsa-miR-6764-5p, hsa-miR-4495, hsa-miR-4500, hsa-miR-302c-3p, hsa-miR-107, hsa-miR-128-3p, hsa-miR-373-5p, hsa-miR-384, hsa-miR-4325, hsa-miR-5695, hsa-miR-301b-3p, hsa-let-7b-5p, hsa-miR-335-5p, hsa-miR-4801, hsa-miR-103a-3p, hsa-miR-377-5p, hsa-miR-323a-3p, hsa-miR-1266-5p,
hsa-miR-3126-5p, hsa-miR-603, hsa-miR-7855-5p, hsa-miR-6821-3p, hsa-miR-6878-5p, hsa-miR-548s, hsa-miR-1252-3p, hsa-miR-190a-3p, hsa-miR-4524b-3p, hsa-miR-3620-3p, hsa-miR-3670, hsa-miR-6727-3p, hsa-miR-5007-5p, hsa-miR-6086, hsa-miR-199a-5p, hsa-miR-296-3p, hsa-miR-6127, hsa-miR-6804-5p, hsa-miR-8085, hsa-miR-4537, hsa-miR-20b-5p, hsa-miR-30b-3p, hsa-miR-6758-3p, hsa-miR-6762-3p, hsa-miR-1304-3p,
hsa-miR-4728-5p, hsa-miR-6804-3p, hsa-miR-99b-3p, hsa-miR-195-5p, hsa-miR-302b-5p, hsa-miR-626, hsa-miR-4458, hsa-miR-576-5p, hsa-miR-8082, hsa-miR-6074, hsa-miR-4271, hsa-miR-564, hsa-miR-7847-3p, hsa-miR-1306-5p, hsa-miR-148b-3p, hsa-miR-6888-5p, hsa-miR-5196-3p, hsa-miR-4784, hsa-miR-579-3p, hsa-miR-25-3p, hsa-miR-940, hsa-miR-557, hsa-miR-4710, hsa-miR-6811-3p, hsa-miR-6876-3p,
hsa-miR-6794-5p, hsa-miR-4716-3p, hsa-miR-340-5p, hsa-miR-20a-5p, hsa-miR-130b-5p, hsa-miR-3689c, hsa-miR-519e-5p, hsa-miR-511-5p, hsa-miR-500a-3p, hsa-miR-664b-3p, hsa-miR-6788-5p, hsa-miR-6731-5p, hsa-miR-620, hsa-miR-6895-5p, hsa-miR-6083, hsa-miR-372-5p, hsa-miR-6879-3p, hsa-miR-367-3p, hsa-miR-186-5p, hsa-miR-6832-3p, hsa-miR-623, hsa-miR-4640-5p, hsa-miR-1229-3p, hsa-miR-30c-2-3p, hsa-miR-320a-3p,
hsa-miR-3689d, hsa-miR-4768-3p, hsa-miR-664a-5p, hsa-miR-6767-3p, hsa-miR-371b-5p, hsa-miR-4726-5p, hsa-miR-6833-3p, hsa-miR-302d-5p, hsa-miR-99a-3p, hsa-miR-647, hsa-miR-6820-3p, hsa-miR-4319, hsa-miR-6131, hsa-miR-577, hsa-miR-6875-5p, hsa-miR-544a, hsa-miR-4684-5p, hsa-miR-6501-5p, hsa-miR-877-3p, hsa-miR-4789-3p, hsa-miR-138-5p, hsa-miR-4633-5p, hsa-miR-548h-3p, hsa-miR-874-5p, hsa-miR-4327,
hsa-miR-4732-3p, hsa-miR-1275, hsa-miR-3675-3p, hsa-miR-4677-5p, hsa-miR-1301-5p, hsa-miR-6729-3p, hsa-miR-550b-2-5p, hsa-miR-328-3p, hsa-miR-574-5p, hsa-miR-4713-3p, hsa-miR-4690-3p, hsa-miR-4793-3p, hsa-miR-371a-5p, hsa-miR-3117-5p, hsa-miR-3689a-3p, hsa-miR-6838-5p, hsa-miR-99a-5p, hsa-miR-24-3p, hsa-miR-6762-5p, hsa-let-7c-5p, hsa-miR-383-3p, hsa-miR-1296-3p, hsa-miR-6731-3p, hsa-miR-425-5p, hsa-miR-558,
hsa-let-7i-5p, hsa-miR-4672, hsa-miR-6502-5p, hsa-miR-4436b-3p, hsa-miR-129-5p, hsa-miR-513c-5p, hsa-miR-8055, hsa-miR-6499-3p, hsa-miR-519d-3p, hsa-miR-6825-5p, hsa-miR-3926, hsa-miR-6893-5p, hsa-miR-1825, hsa-miR-122-5p, hsa-miR-6865-3p, hsa-miR-130b-3p, hsa-miR-1182, hsa-miR-17-5p, hsa-miR-21-5p, hsa-miR-4794, hsa-miR-4722-3p, hsa-miR-4524a-5p, hsa-miR-301a-3p, hsa-miR-650, hsa-miR-3613-3p,
hsa-miR-4454, hsa-miR-193b-3p, hsa-miR-4775, hsa-miR-4779, hsa-miR-30c-1-3p, hsa-miR-202-3p, hsa-miR-4696, hsa-miR-6502-3p, hsa-miR-4423-5p, hsa-miR-1250-3p, hsa-miR-2681-3p, hsa-miR-4729, hsa-miR-5586-5p, hsa-miR-769-5p, hsa-miR-19b-3p, hsa-miR-520f-3p, hsa-miR-16-5p, hsa-miR-4786-5p, hsa-miR-3925-3p, hsa-miR-6790-3p, hsa-miR-3174, hsa-miR-424-5p, hsa-miR-4632-5p, hsa-miR-18a-3p, hsa-miR-6780a-5p,
hsa-miR-6130, hsa-miR-92a-3p, hsa-miR-181d-5p, hsa-miR-196b-3p, hsa-miR-6511a-5p, hsa-miR-3662, hsa-miR-6516-5p, hsa-miR-1909-3p, hsa-miR-6739-3p, hsa-miR-6773-3p, hsa-miR-204-5p, hsa-miR-7704, hsa-miR-550a-3-5p, hsa-miR-19a-3p, hsa-miR-380-3p, hsa-miR-4731-3p, hsa-miR-550a-5p, hsa-miR-519d-5p, hsa-miR-3934-3p, hsa-miR-98-5p, hsa-miR-6817-5p, hsa-miR-320e, hsa-miR-4756-3p, hsa-miR-511-3p, hsa-miR-26a-1-3p,
hsa-miR-493-3p, hsa-miR-410-3p, hsa-miR-532-5p, hsa-miR-6830-3p, hsa-miR-7975, hsa-miR-432-5p, hsa-miR-770-5p, hsa-miR-921, hsa-miR-125a-5p, hsa-miR-548z, hsa-miR-93-3p, hsa-miR-520a-5p, hsa-miR-6864-3p, hsa-miR-6868-3p, hsa-miR-215-5p, hsa-miR-764, hsa-miR-212-3p, hsa-miR-1260b, hsa-miR-3672, hsa-miR-1228-3p, hsa-miR-4793-5p, hsa-miR-759, hsa-miR-4704-3p, hsa-miR-1303, hsa-miR-6799-5p,
hsa-miR-6073, hsa-miR-766-5p, hsa-miR-548d-3p, hsa-miR-4434, hsa-miR-671-3p, hsa-miR-4447, hsa-miR-6715a-3p, hsa-miR-455-3p, hsa-miR-4524b-5p, hsa-miR-4747-5p, hsa-miR-4695-5p, hsa-let-7d-5p, hsa-miR-3682-3p, hsa-miR-7161-3p, hsa-miR-2467-3p, hsa-miR-5703, hsa-miR-3612, hsa-miR-525-5p, hsa-miR-6808-5p, hsa-miR-6777-3p, hsa-miR-507, hsa-miR-130a-3p, hsa-miR-26b-5p, hsa-miR-6798-5p, hsa-miR-4726-3p,
hsa-miR-1976, hsa-miR-3127-3p, hsa-let-7f-5p, hsa-miR-3689b-3p, hsa-miR-4496, hsa-miR-5196-5p, hsa-miR-3160-3p, hsa-miR-6877-3p, hsa-miR-214-5p, hsa-miR-4316, hsa-miR-3680-3p, hsa-miR-212-5p, hsa-miR-3616-3p, hsa-miR-616-5p, hsa-miR-6756-3p, hsa-miR-4780, hsa-miR-5696, hsa-miR-8070, hsa-miR-7703, hsa-miR-1910-3p, hsa-miR-15a-5p, hsa-miR-605-5p, hsa-miR-1827, hsa-miR-7854-3p, hsa-miR-4783-3p,
hsa-miR-503-5p, hsa-miR-6843-3p, hsa-miR-124-3p, hsa-miR-6500-3p, hsa-miR-3192-5p, hsa-miR-3189-5p, hsa-miR-450b-5p, hsa-miR-4433a-3p, hsa-miR-3162-5p, hsa-miR-139-3p, hsa-miR-4536-5p, hsa-miR-132-3p, hsa-miR-767-5p, hsa-miR-181c-5p, hsa-miR-515-3p, hsa-miR-6809-3p, hsa-miR-3650, hsa-miR-944, hsa-miR-4310, hsa-miR-149-3p, hsa-miR-6747-3p, hsa-miR-941, hsa-miR-215-3p, hsa-miR-216a-3p, hsa-miR-331-3p,
hsa-miR-4321, hsa-miR-513b-3p, hsa-miR-6782-3p, hsa-miR-4735-5p, hsa-miR-34a-5p, hsa-miR-484, hsa-miR-221-5p, hsa-miR-5698, hsa-miR-6858-5p, hsa-miR-571, hsa-miR-4252, hsa-miR-8073, hsa-miR-625-5p, hsa-miR-329-3p, hsa-miR-7977, hsa-miR-1272, hsa-miR-378a-5p, hsa-miR-3666, hsa-miR-466, hsa-miR-454-3p, hsa-miR-4769-3p, hsa-miR-4774-3p, hsa-miR-4257, hsa-miR-539-3p, hsa-miR-7851-3p,
hsa-miR-15b-5p, hsa-miR-3160-5p, hsa-miR-23b-3p, hsa-miR-4272, hsa-miR-6883-5p, hsa-miR-99b-5p, hsa-miR-4425, hsa-miR-3663-5p, hsa-miR-4763-3p, hsa-miR-8485, hsa-miR-222-3p, hsa-miR-4474-5p, hsa-miR-7157-5p, hsa-miR-6080, hsa-miR-483-3p, hsa-miR-205-5p, hsa-miR-339-5p, hsa-miR-5010-5p, hsa-miR-425-3p, hsa-miR-515-5p, hsa-miR-96-3p, hsa-miR-3943, hsa-miR-4639-3p, hsa-miR-106b-5p, hsa-miR-363-3p,
hsa-miR-92b-3p, hsa-miR-1227-3p, hsa-miR-6730-3p, hsa-miR-6823-5p, hsa-miR-4687-3p, hsa-miR-4725-3p, hsa-miR-496, hsa-miR-502-3p, hsa-miR-1322, hsa-miR-4266, hsa-miR-4727-5p, hsa-miR-181b-5p, hsa-miR-106a-3p, hsa-miR-4438, hsa-miR-221-3p, hsa-miR-4487, hsa-miR-508-5p, hsa-miR-4768-5p, hsa-miR-6873-5p, hsa-miR-7843-5p, hsa-miR-6780b-5p, hsa-miR-4772-5p, hsa-miR-6771-3p, hsa-miR-501-3p, hsa-miR-3934-5p,
hsa-miR-4323, hsa-miR-383-5p, hsa-miR-3150b-3p, hsa-miR-638, hsa-miR-1273h-5p, hsa-miR-149-5p, hsa-miR-3911, hsa-miR-485-3p, hsa-miR-6847-3p, hsa-miR-3149, hsa-miR-26a-2-3p, hsa-miR-5186, hsa-miR-6834-5p, hsa-miR-361-3p, hsa-miR-3121-3p, hsa-miR-1915-3p, hsa-miR-375-3p, hsa-miR-125b-5p, hsa-miR-7845-5p, hsa-miR-199b-5p, hsa-miR-6849-3p, hsa-miR-769-3p, hsa-miR-5190, hsa-miR-6785-5p, hsa-miR-6794-3p,
hsa-miR-122-3p, hsa-miR-604, hsa-miR-3190-5p, hsa-miR-7111-5p, hsa-miR-6507-5p, hsa-miR-335-3p, hsa-miR-142-3p, hsa-miR-6883-3p, hsa-miR-6879-5p, hsa-miR-211-5p, hsa-miR-1270, hsa-miR-4295, hsa-let-7g-5p, hsa-miR-93-5p, hsa-miR-219a-1-3p, hsa-miR-548c-3p, hsa-miR-1324, hsa-miR-6870-5p, hsa-miR-153-5p, hsa-miR-7156-5p, hsa-miR-3941, hsa-miR-514b-5p, hsa-miR-6851-5p, hsa-miR-324-3p, hsa-miR-6819-3p,
hsa-miR-4666b, hsa-miR-181a-5p, hsa-miR-6848-3p, hsa-miR-6858-3p, hsa-miR-4723-5p, hsa-miR-1911-5p, hsa-miR-4279, hsa-miR-4711-3p, hsa-miR-6805-5p, hsa-miR-1226-3p, hsa-miR-4446-5p, hsa-let-7e-5p, hsa-miR-6133, hsa-miR-5571-3p, hsa-miR-5007-3p, hsa-miR-25-5p, hsa-miR-6076, hsa-miR-4519, hsa-miR-6807-3p, hsa-miR-6796-3p, hsa-miR-374b-5p, hsa-miR-887-5p, hsa-miR-32-5p, hsa-miR-4676-5p, hsa-miR-4665-5p,
hsa-miR-6845-5p, hsa-miR-6735-5p, hsa-miR-5692a, hsa-miR-4722-5p, hsa-miR-4510, hsa-miR-4689, hsa-miR-7106-5p, hsa-miR-92a-1-5p, hsa-miR-6854-5p, hsa-miR-4294, hsa-miR-6872-3p, hsa-miR-4646-5p, hsa-miR-187-3p, hsa-miR-590-3p, hsa-miR-6514-3p
